PMC9134960-aging-14-204042-s001.docx-0-ATF4 ATF4
Homo sapiens, Enrichr library Rummagene transcription factors

Study: PMC9134960
Set type: gene sets mined from supplementary tables of open-access papers
Resource: https://rummagene.com/

Genes (136):
- ATP2A1 (ATPase sarcoplasmic/endoplasmic reticulum Ca2+ transporting 1)
- ATP2A3 (ATPase sarcoplasmic/endoplasmic reticulum Ca2+ transporting 3)
- ATP5IF1 (ATP synthase inhibitory factor subunit 1)
- AVP (arginine vasopressin)
- BAG3 (BAG cochaperone 3)
- BAG5 (BAG cochaperone 5)
- BAG6 (BAG cochaperone 6)
- BAK1 (BCL2 antagonist/killer 1)
- BBC3 (BCL2 binding component 3)
- BCAP31 (B cell receptor associated protein 31)
- BCL10 (BCL10 immune signaling adaptor)
- BCL2A1 (BCL2 related protein A1)
- BCL2L10 (BCL2 like 10)
- BCL2L11 (BCL2 like 11)
- BCL2L12 (BCL2 like 12)
- BCL2L14 (BCL2 like 14)
- BCL2L2 (BCL2 like 2)
- BCL3 (BCL3 transcription coactivator)
- BCLAF1 (BCL2 associated transcription factor 1)
- BDKRB2 (bradykinin receptor B2)
- BDNF (brain derived neurotrophic factor)
- BECN1 (beclin 1)
- BIK (BCL2 interacting killer)
- BIRC6 (baculoviral IAP repeat containing 6)
- BLOC1S2 (biogenesis of lysosomal organelles complex 1 subunit 2)
- BMP4 (bone morphogenetic protein 4)
- BMP5 (bone morphogenetic protein 5)
- BMPR1B (bone morphogenetic protein receptor type 1B)
- BNIP3 (BCL2 interacting protein 3)
- BNIP3L (BCL2 interacting protein 3 like)
- BOK (BCL2 family apoptosis regulator BOK)
- BRCA1 (BRCA1 DNA repair associated)
- BRCA2 (BRCA2 DNA repair associated)
- BRSK2 (BR serine/threonine kinase 2)
- BTK (Bruton tyrosine kinase)
- CAAP1 (caspase activity and apoptosis inhibitor 1)
- CASP1 (caspase 1)
- CASP12 (caspase 12 (gene/pseudogene))
- CASP2 (caspase 2)
- CASP4 (caspase 4)
- CASP5 (caspase 5)
- CASP8AP2 (caspase 8 associated protein 2)
- CCAR2 (cell cycle and apoptosis regulator 2)
- CCK (cholecystokinin)
- CD14 (CD14 molecule)
- CD24 (CD24 molecule)
- CD27 (CD27 molecule)
- CD28 (CD28 molecule)
- CD38 (CD38 molecule)
- CD3E (CD3 epsilon subunit of T-cell receptor complex)
- CD44 (CD44 molecule (IN blood group))
- CD5 (CD5 molecule)
- CD70 (CD70 molecule)
- CD74 (CD74 molecule)
- CDIP1 (cell death inducing p53 target 1)
- CDKN1A (cyclin dependent kinase inhibitor 1A)
- CDKN2D (cyclin dependent kinase inhibitor 2D)
- CEBPB (CCAAT enhancer binding protein beta)
- CHAC1 (ChaC glutathione specific gamma-glutamylcyclotransferase 1)
- CHCHD10 (coiled-coil-helix-coiled-coil-helix domain containing 10)
- CIB1 (calcium and integrin binding 1)
- CIDEB (cell death inducing DFFA like effector b)
- CLU (clusterin)
- COA8 (cytochrome c oxidase assembly factor 8)
- COL2A1 (collagen type II alpha 1 chain)
- CRADD (CARD and death domain containing adaptor protein)
- CREB3 (cAMP responsive element binding protein 3)
- CREB3L1 (cAMP responsive element binding protein 3 like 1)
- CRH (corticotropin releasing hormone)
- CRIP1 (cysteine rich protein 1)
- CSF2 (colony stimulating factor 2)
- CSNK2A1 (casein kinase 2 alpha 1)
- CSNK2A2 (casein kinase 2 alpha 2)
- CSNK2A3 (casein kinase 2 alpha 3)
- CTH (cystathionine gamma-lyase)
- CTNNA1 (catenin alpha 1)
- CTSC (cathepsin C)
- CTTN (cortactin)
- CUL1 (cullin 1)
- CUL2 (cullin 2)
- CUL3 (cullin 3)
- CUL4A (cullin 4A)
- CUL5 (cullin 5)
- CX3CL1 (C-X3-C motif chemokine ligand 1)
- CX3CR1 (C-X3-C motif chemokine receptor 1)
- CXCL12 (C-X-C motif chemokine ligand 12)
- CYLD (CYLD lysine 63 deubiquitinase)
- CYP1B1 (cytochrome P450 family 1 subfamily B member 1)
- DAB2IP (DAB2 interacting protein)
- DAP (death associated protein)
- DAP3 (death associated protein 3)
- DAPK1 (death associated protein kinase 1)
- DAPK3 (death associated protein kinase 3)
- DAPL1 (death associated protein like 1)
- DAXX (death domain associated protein)
- DBH (dopamine beta-hydroxylase)
- DCC (DCC netrin 1 receptor)
- DDIAS (DNA damage induced apoptosis suppressor)
- DDIT3 (DNA damage inducible transcript 3)
- DDIT4 (DNA damage inducible transcript 4)
- DDX3X (DEAD-box helicase 3 X-linked)
- DDX47 (DEAD-box helicase 47)
- DDX5 (DEAD-box helicase 5)
- DEDD (death effector domain containing)
- DEDD2 (death effector domain containing 2)
- DELE1 (DAP3 binding cell death enhancer 1)
- DEPTOR (DEP domain containing MTOR interacting protein)
- DIABLO (diablo IAP-binding mitochondrial protein)
- DIDO1 (death inducer-obliterator 1)
- DNAJA1 (DnaJ heat shock protein family (Hsp40) member A1)
- DNAJC10 (DnaJ heat shock protein family (Hsp40) member C10)
- DNM1L (dynamin 1L)
- DPF2 (double PHD fingers 2)
- DYRK2 (dual specificity tyrosine phosphorylation regulated kinase 2)
- E2F2 (E2F transcription factor 2)
- EDA2R (ectodysplasin A2 receptor)
- EIF2AK3 (eukaryotic translation initiation factor 2 alpha kinase 3)
- ELL3 (elongation factor for RNA polymerase II 3)
- ENO1 (enolase 1)
- EP300 (EP300 lysine acetyltransferase)
- EPHA2 (EPH receptor A2)
- EPO (erythropoietin)
- ERBB3 (erb-b2 receptor tyrosine kinase 3)
- ERCC6 (ERCC excision repair 6, chromatin remodeling factor)
- ERN1 (endoplasmic reticulum to nucleus signaling 1)
- ERN2 (endoplasmic reticulum to nucleus signaling 2)
- ERO1A (endoplasmic reticulum oxidoreductase 1 alpha)
- ERP29 (endoplasmic reticulum protein 29)
- EYA1 (EYA transcriptional coactivator and phosphatase 1)
- EYA2 (EYA transcriptional coactivator and phosphatase 2)
- EYA3 (EYA transcriptional coactivator and phosphatase 3)
- EYA4 (EYA transcriptional coactivator and phosphatase 4)
- FAF1 (Fas associated factor 1)
- FAIM (Fas apoptotic inhibitory molecule)
- FAIM2 (Fas apoptotic inhibitory molecule 2)
- FAM162A (family with sequence similarity 162 member A)
